Gene list: PMC9385264-NIHMS1828071-supplement-8.xlsx-AR-gene Symbol AR
Species: Homo sapiens
Database: Enrichr library Rummagene transcription factors
Study: PMC9385264
Set type: gene sets mined from supplementary tables of open-access papers
Resource: https://rummagene.com/

Genes (1958):
PPIL2, GPRC5C, PUS3, DOT1L, OSTN, PDE10A, NOS3, CPEB2, CHAF1A, DNAJC5G, IFT80, TM2D3, TFAP2D, ZPR1, EPN3, FHIP2A, BHLHA9, AOPEP, FAM171A2, TADA2B, NSUN4, GRXCR1, SMPD1, UNC13D, ACCS,
CHRD, NAP1L4, VWA8, DAAM1, CTBS, DET1, NXPH2, LMLN, OPRL1, DAZAP1, GNMT, MELTF, INSIG2, LPXN, ACADSB, IPCEF1, PLIN1, MIF4GD, PDE6D, FAM184A, S100B, PPT2, STX18, PUM2, THNSL2,
PRMT7, SLC39A5, MXD3, MAP1LC3B, COL20A1, CHRAC1, BTBD18, BATF, PROZ, ANAPC7, BOLA1, ELOVL6, PRSS35, NR2C1, PHF21A, BRPF1, ZNRF3, RASGRP3, GALNT11, THOP1, ACOD1, TSN, ARL2BP, ANGEL2, TIRAP,
DCAF13, RAMP3, MADD, KMT5B, DYM, SRP9, BOLA2, NPRL3, CPT1B, IL15RA, SMOX, SELENOT, G6PC2, SYTL5, TRIM71, TBP, NAIF1, G6PC1, PDCD2, BROX, EIF2B3, MYO7B, MED19, ABHD6, ACAD9,
TEF, NHSL1, NOP56, SNX1, PDK1, P2RY4, NAGLU, ANKRD35, ALDH7A1, U2AF1, PSMB2, POLR3B, CTTN, KCNC4, RHOC, ARMC7, HPS6, CASR, SLC30A4, MIXL1, KASH5, CENPV, MRPL58, SMN2, CCDC30,
IMP4, EPHX1, TMEM119, NSG2, MRPS28, RD3L, MRPL16, CAMKMT, VCAM1, OGG1, GKN2, TMX2, MKRN1, ACTN1, SPTLC1, DTX1, RBM15, LRRTM1, MCRIP1, CTNND2, GSTK1, OTOL1, BUB3, LPL, CLEC3B,
ANKRD13A, ATRAID, RPRD1B, PPP1R12A, USP36, NDUFA8, SC5D, RPL10A, CAT, NPBWR1, CRYZL1, CCDC66, ALPK1, BARX1, ZDHHC17, NOX4, SPCS3, SMARCA5, WDR73, KLHDC4, SLC38A12, EMP2, SH3RF2, METTL16, DHRS7B,
NEK9, TMEM254, SMDT1, PSD3, ADAMTS8, SYPL2, DOK4, TMEM80, PRPF38A, PARVB, RNF145, TRMT61A, GCNT4, VRK2, HABP4, RAB11FIP2, CD93, PRXL2A, UCN3, STARD4, BMF, CREB3, ACER3, GGT3P, RBM24,
SNTA1, ENC1, FABP3, NTMT2, DIO2, TPM2, TMEM61, PDLIM7, BICDL1, ARHGAP25, LPGAT1, NT5M, IL17B, RAP1GAP, UBE3C, GALNT6, SLC29A3, EEF1AKMT4, ACER2, POLB, GXYLT2, GLYR1, ODR4, C1QTNF7, ATOSB,
METTL3, SLC5A1, CARTPT, DDC, GRID1, TEX9, F2RL1, CHCHD10, FGF22, AXIN1, DCAF17, NRXN3, YAE1, NAA80, PWWP2A, CENPL, HTR2C, ALS2CL, MISP, CACNA1H, ZMIZ2, KMO, P2RY13, RAB5IF, EIF2AK1,
CDPF1, ABCB11, SLC12A3, DYNC1LI2, PIGV, EPS8L3, PLEKHB1, ZBTB46, SLC30A9, ZNF438, MRPS30, COG7, SLC16A1, BAX, NMB, GFAP, GDE1, SPINK4, CMSS1, CITED4, TENT2, SPIRE2, DNAH8, COLGALT2, SH3BP4,
RGS7, RPL29, PLPP4, SLC39A6, PCDH18, MRPL23, WDR75, TOP3B, RARRES1, UQCRH, FBXO15, SIRAL1, NEUROG2, CTDP1, PDE3A, AJAP1, MARCHF11, DNAJC16, VPS4A, CABP2, SSBP1, GJA4, ADGRG1, DACH2, IFT172,
PLCD1, ADAP2, ECPAS, NMS, IDH2, SFT2D1, PEF1, HABP2, EXOC3, FNDC11, IVNS1ABP, ARFGEF2, NIFK, FUS, SIL1, GRHL1, MKNK2, CCDC191, DDX43, HYPK, PRRT1B, PARP16, GPR82, STK3, LMO7,
NCKAP1, MAP7, TMEM170A, CLTRN, PPARG, P2RY6, METTL1, CDX2, ASB11, TRIM46, UGDH, ZC3H14, CASQ2, NUP210, VPS33A, BHLHE23, RAB33B, ZBTB2, DNAJC3, COPA, DUSP12, ZBTB42, IKZF2, PCOLCE, GPM6A,
PDE12, OAT, DNAJC25-GNG10, TPRG1L, ARPC5L, GGTLC2, APOH, TNFRSF8, TP53BP1, TRIM32, OTOA, BCAN, AQP4, SLC66A3, SLC33A1, CAMK2A, ERCC5, RGSL1, NR2E3, SLC16A7, N4BP3, RNF135, GNG3, MAGI1, FBXO8,
FASLG, CIT, GRIK1, FAXDC2, SV2B, NEURL1, SLC7A13, SLC45A4, CACFD1, RAP2A, DNTTIP1, FBXO40, NLGN4X, PWWP2B, THAP11, NCBP3, SPI1, CFAP73, SPATA2, MIDEAS, SMC4, PPP2R2C, MBD4, CTRL, TIMELESS,
PRKD1, INTS11, SPEG, NALF1, ADGRF4, RGS10, PTCD1, MCM6, SUSD4, PTGDR, ZBTB24, MC3R, TMEM267, LINGO1, ISG20L2, SDF2L1, RBM43, TMEM185A, CLDN10, LITAFD, DICER1, CPSF6, MAP7D1, CNTFR, TRIM14,
CRH, MYCLP1, FOCAD, FOXS1, FBXO47, RAB12, NDUFA5, CAMK1, GPR50, CDA, SLC30A3, SLC17A7, IKZF3, B3GAT1, NLRX1, EGFL6, QSER1, ZPBP2, BMS1, PCDH1, GPATCH2, KCNAB2, CRYBB3, KDM5A, SAXO1,
SLC35F2, MAPT, TENT5D, TEX264, PIKFYVE, JTB, SLC16A12, REXO5, SMN1, CXXC1, ABCC10, WEE1, PDGFB, EXTL1, FGR, DDX31, UXT, KLHL26, LGR5, GTPBP8, C7, PDE6G, AIP, ASPSCR1, RFK,
GAL, SSTR1, CHMP6, SMARCB1, ACADS, IGFALS, WDR55, DNAJC13, COQ6, PCM1, DEAF1, SLC25A22, ITM2A, AUH, SERHL2, ZPLD1, VAMP8, SLC7A6OS, PROS1, MAB21L4, TARDBP, AQP9, UBXN4, PDE2A, ATP5PO,
NUDT7, CFAP206, NUP133, BRINP2, MANF, PNPLA2, TTC13, METAP1D, ACVR2A, GADL1, OIP5, ZNF593, IL10RA, PAN2, PRR35, SLC25A38, SLC27A4, DIPK2A, ATP6AP1, NUDT8, KLHL11, EPS8L2, RASL10B, SLC12A7, TTI1,
BZW1, MCF2L, RFC1, FADS6, ZBTB7A, IP6K3, RAB36, YDJC, CCSAP, CLNK, TP73, ADGRF5, TPM1, CDH7, CIAO2A, FAM221A, ZFAND2A, SMG8, IL18R1, TPR, YEATS4, MYO1H, FBXO42, KLHL7, FBXL14,
RPH3A, CDAN1, ITSN1, LRRC3C, SELE, CFAP298, GLUL, CPEB1, NCLN, SRSF7, MYO1A, NOC3L, RPL13A, GPRC5B, FAM20C, CCDC71L, SOX7, SIMC1, UBE2F, RGS20, CACNA1E, MYT1, ATP6V0E1, MICALL2, CDYL,
LIG3, FNDC5, CLIC5, NRG2, TXNL1, MAP2K1, SBF2, FAM114A1, KIF2A, SRI, LDB1, PLIN2, TNS4, CCNT1, CAVIN2, HEXB, OTULIN, THBS1, SPX, TMEM35B, LAG3, OGT, WWC2, PASD1, C2CD2,
CAPN3, CCDC86, IMMP2L, BAMBI, GRINA, HOXA3, AMPD2, RORA, RHBG, IDH1, FBXL20, SNRPD1, SET, UFC1, RILPL2, SH3GLB2, ACSS1, UQCR11, GIT2, MRPL48, PHF19, GTF3C4, BTBD7, UNC93B1, SLC26A7,
PHKA1, ZDHHC5, DRD5, NHLRC1, DHCR24, TNNT2, PKP2, SYCP2, PRPF40A, KIAA1958, CDCP2, ATOH1, MRPL51, COL24A1, CDC34, SNRPA, HJURP, L3MBTL2, PPP1R35, TMEM233, PIGS, TLK1, EDNRB, SETSIP, CALHM1,
GGT2P, ALDH16A1, UBE2R2, KCTD20, NINJ1, SLC25A25, PSMA4, SLC4A11, NT5DC3, LIF, SPC25, GRB7, METTL8, EDNRA, ZNF830, GRK3, UNC45B, TRIM23, GBF1, SLC2A2, FBLN7, UBXN7, MAN1C1, PIGH, CABP4,
NIPA2, CLDN19, IGF2, AEBP1, PSMD11, RMC1, MEGF10, ARFRP1, PHTF2, ARPC1B, BTF3L4, OTULINL, CRISPLD2, CNTD1, KLHL36, RUFY4, USP42, EHD4, CPD, ARHGEF16, MIOX, CNN2, AKAP8, PTPRC, TPK1,
RPS6KC1, TCERG1L, BBS9, PDE6B, SAYSD1, COBLL1, SEC14L5, BRMS1L, KIZ, HIPK1, DERL1, CARD10, UTP3, MAP2, SLC25A46, TMX4, ADAMTSL5, UBA5, ZNF365, ROR1, ATP5F1A, ILDR2, FXR1, ASB5, FSD1L,
AGPAT4, MAN2A2, CDC42EP3, RHBDD2, NKX2-5, PLEKHH3, RASL12, IRX4, NDUFC1, P2RX1, TSPAN10, APBB2, DCLRE1B, GALR3, NUDT13, HES1, CSF1R, TUBB6, NUDT12, PIGF, UQCRHL, AHSA1, SMIM24, TRPC1, THUMPD2,
HDAC11, LANCL3, LHFPL5, ABCE1, ELL, SMIM32, NKRF, TAGLN2, GGTLC1, CTNND1, HDGFL2, BRF1, NAT9, HMGN5, SARS1, DTHD1, TSSC4, ALG2, RPL7A, SYTL4, SLC6A12, PCYOX1L, MTMR14, DGKZ, LGI2,
GBE1, PDCD6IP, N4BP2L1, SWI5, DIAPH2, BORCS8, ADSS2, EDEM3, HOXA13, HERC2, GLRA3, UBE4B, PPP6C, CD99, INTS7, GTF3C2, TGFBI, MFAP5, IGSF3, QTMAN, DNAAF6, DDX18, COL15A1, IFFO2, CD109,
HSPA5, HIBADH, SKOR1, IFT27, OBSL1, THOC3, TNRC6A, CHRNG, TIPARP, PDZK1IP1, BCCIP, COMMD2, ALG3, HSDL2, TMEM60, NID1, TIMP3, DTL, CNDP2, TSTD3P, CHTF8, SRD5A1, SLC7A9, USP54, DDI2,
ECI1, PTP4A1, MYL9, RRAD, ESRP1, SLC25A43, UAP1L1, SLC20A2, C2CD4C, CETN3, MRPL24, MRPS35, NSMCE2, VPS33B, NAA35, TRIM63, EIF3H, CPNE7, TRMT10A, HTATSF1, GFRAL, NFE2L3, SLC41A2, MITF, RABGAP1,
EREG, MAT2A, CBY1, RAB7B, DTD1, TMEM54, LEAP2, RWDD1, SLC25A3, LARP6, IBSP, MSS51, ACOT7, NUP88, NLN, NUSAP1, PAX6, VSX2, HELZ, STIL, SLC50A1, PARM1, PCNX1, AGTR2, DARS2,
TNFRSF21, CTNNB1, CFDP1, SEPSECS, SDCBP2, ZMAT2, RDH10, SHISA4, MRPL38, KTN1, NYX, CAPZB, CCDC28A, FETUB, CAMK2N1, SETDB1, HOMER1, CACTIN, MGST3, ACTA2, CCKBR, FKBP4, TRIP4, FAM149B1, MBTPS2,
RPS20, CEP131, CHMP5, ACO2, ADAR, EXOG, FNDC4, DNASE2B, HAPLN2, RPS6, TDRD9, GALNT16, SLC27A3, NRDE2, DCLK3, ARRDC4, SUCO, PTPRO, CLDN34, NIBAN2, DOK3, KIFAP3, P2RY14, FMNL2, HAGH,
HMGCS2, MAPKAPK2, CERCAM, LBH, RBM25, RASSF1, ABCB8, CRACR2B, LFNG, PPP4R3B, UBAP2, DACT2, HMGN2, ACTL10, EXPH5, PARP10, HYKK, RPL37A, CORO1B, PLCD4, WDTC1, SNX16, EPHA5, TMEM98, PPL,
KCNE4, PPFIA1, SLC16A10, NUP58, INO80B, NFU1, BSND, TOR3A, PPA1, UBTD2, PIK3IP1, NXNL1, ERO1B, EDA2R, SMIM12, TNFSF4, IL22RA1, TMEM132E, HARBI1, ABCC8, DPT, CALHM3, ANO6, NET1, CNKSR1,
GPC5, IGBP1C, HSPA9, CLN5, DMTF1, KLF12, GAS2L2, PRG2, CMPK1, MANSC1, STMN3, OTX2, NCF2, MED13, GTF2F2, ZFAND6, MRPL36, FAXC, ZNF207, OXTR, LGMN, DFFA, FBXO4, RASA2, RXFP3,
FPGS, ASB13, NAA11, INHA, SIAH2, OPTN, GPR39, CENPM, SLC34A2, BTG4, COTL1, YME1L1, NUF2, HDHD5, EFNA1, NCOA1, WDFY4, SLC39A10, AP5M1, ZBTB16, FEZ1, KIT, ALDH5A1, CCNE2, RFXANK,
SCRN3, PSMB1, ABHD5, LMOD3, FAM237A, MPEG1, TMUB1, CPQ, SNX20, DENND4B, ECE1, MORN5, EEIG1, EDN2, IFRD2, SPON1, SAMD12, MTPAP, FAM168A, TMEM168, PTPN1, IL2RG, GGTLC3, TMEM47, TATDN1,
MRPL42, RNH1, MGMT, TRMT9B, EDARADD, AGBL1, LACC1, DLD, SLC16A6, NHSL2, AMBRA1, TM4SF19, TLN1, RTEL1, HSPA14, TMEM52, GPX2, ASB4, STX11, SDSL, GSAP, ITPR2, ZCCHC14, PINX1, KIAA1755,
ADRA1B, USP47, B3GALT1, NUDT15, MGRN1, CSMD1, MAMDC2, RPL23, RBM20, NR1D1, ZNF804B, IL18, COG2, KIF6, GJA5, RNF44, IDS, CPSF4, CCDC62, DHDDS, CMAS, SNAI1, CAV1, SOWAHB, IFI35,
CCDC126, SAMD3, DEGS2, GPLD1, SPG7, RASEF, RIOK2, DKK2, ING1, ATAD2B, ARMC2, TMEM161B, NPHP4, RAB24, PCF11, ABCA1, CCDC142, KLHL29, EMILIN2, SETD5, BIN2, AGRP, DACT1, RPS11, APBB1,
MOGS, COMT, CCDC61, PHF24, MICOS10, PRG4, NAA38, PAPPA2, CHEK1, SON, PDSS1, POMT2, ATP5MJ, DUSP15, SCRN2, SKP2, MAP10, CNEP1R1, TCAF2C, EMCN, RPL37AP8, FHOD1, NAA30, MYMK, NECTIN1,
HHATL, TTC7A, FARP2, LGALS8, EFHD2, TMEM125, LRRC39, CASP3, ELMO2, WNT8A, CCP110, RIPOR3, ALPL, DMBX1, CNOT7, CBX3, CNOT8, CDIP1, DISC1, ORC1, RNF13, ARFGAP3, LZTS3, RNF141, TMUB2,
DNAJC25, MRPS17, SEPTIN3, ZDHHC12, RADIL, YPEL4, CHST8, AFG3L2, FBXO2, MRM2, IGBP1, GCN1, PRKAA2, GNPDA1, CEP97, ARAP3, ITGA8, TRPM2, PITX1, LRPPRC, SLC8A1, RPL7L1, KLHL24, SRRM4, GPSM1,
ZBTB8A, FGF12, ADHFE1, NKPD1, CDC16, TSPAN8, COMMD3, SLC37A4, MYCL, KCNIP2, TMEM255A, NRP2, HORMAD2, ESPN, SPTB, MYO1F, PRLH, DOCK1, ASXL1, CBFB, ACSF3, ATP5MG, GNA12, DTNA, LARGE1,
PLXNA2, ETV1, ALKBH3, ZBTB43, MTHFD1, PANX1, BOLA2B, ZBTB41, ADORA1, LYN, SHLD3, JAM3, RAB11FIP5, RNF114, TIFA, RGR, DDN, YLPM1, CFAP36, FAM131A, SNPH, SGCB, ZRSR2P1, GNAO1, SEMA6A,
GAB4, SMAP1, TBX10, GYS2, DLX3, GAB2, NSMCE4A, PODN, AP5S1, TMEM184A, PBK, CASTOR3P, LDLRAD1, SGTA, CASKIN1, REXO4, SEC13, HSBP1L1, CSTB, LDLRAP1, RIC8B, COMMD10, ZSWIM7, GOLGA5, ADAMTSL1,
ACVR1, CCDC149, PTPRK, ATPAF1, SLC35B1, ADAMTS13, KIF18A, GPR18, ZNF236, NFAM1, GPR85, KCTD18, DHX8, LHX3, GLIS1, ZFAND3, TMOD2, NUDT9, EXOC5, WDR7, KMT2A, PUM1, C1QTNF2, NFKBIA, CARS2,
NDUFB7, RTKN2, PKD1, VSTM5, MASTL, SPINT1, TXNDC12, KLHL25, SUDS3, NTN4, PPP1R7, PPP2R3A, COMMD9, PLEKHA6, TP53INP1, HNF1A, GNAI2, ERN2, CDK5RAP1, NOL11, CCNY, ACOX2, LRRC61, AKAP17A, SELENOP,
API5, PIGX, PCLAF, GATAD1, MYO5B, IL23A, ELAPOR2, CCDC27, NUP153, SPINK5, OLFM1, GIPC1, HELT, PDIK1L, ADARB1, GGT1, SPATA17, ADO, PGAP1, TCEA2, TRAF3IP2, KIF1B, ATP8B3, HEXD, ARL6IP4,
RFTN1, MRPL44, CTLA4, FTO, CEND1, PYCR3, EPDR1, KCNK12, GEMIN6, MACC1, PSEN2, RASSF10, MRPS6, POLR3C, PEX14, VPS37A, CEL, SSPN, OSBPL10, RPRML, BRICD5, KLHL5, GTF2A2, GPRIN1, GJD3,
AIF1L, MMACHC, RTN4RL1, STK11IP, PROSER2, SLC4A10, CALB2, GZMA, YIF1B, COQ2, ST6GALNAC1, LMBR1L, RPL31, ZGPAT, SUCNR1, ADGRL4, ERCC8, QSOX1, UTRN, LRRC42, HIC1, ABCB10, SLC7A1, FANCC, C1QB,
CLPTM1L, RC3H2, CNNM1, HAX1, AKAP17BP, AP2M1, CEPT1, RNF24, ZNF76, MIPEP, PRKAG3, PHF5A, SERPINF2, ANTXRL, SORCS1, HIC2, FARS2, FSTL4, PCOLCE2, TMEM175, NDUFA13, KNL1, WDR35, IGFBP1, PBDC1,
TMEM121B, GALK2, MBNL3, TRAPPC13, SLC6A8, LASP1, SACK1C, FRMD4B, SLC60A2, PLCB1, RGS4, GZF1, HOGA1, RABGEF1, FAM91A1, AK5, NEMP2, PABPC4, NPC1, KIF20A, BTG2, VDAC3, E2F6, RSPO4, SOX21,
HSD11B2, FBXL18, ADAMTSL2, AKAP11, ZBTB6, LRRC8B, MSL3, TJAP1, DCBLD2, ACAD11, APBA1, PGM2L1, TBX20, NPFFR2, KIAA1210, ODAD4, SLC12A9, ETFDH, LSM6, TERT, SPATA18, CLDND1, FNIP2, TRIB1, ISCA2,
WASHC5, RYBP, TRIM54, TNS1, SYT14, COMMD1, TENT4B, SNRPB, SLC30A10, ATG7, ATP5MF, CARF, TTC19, CYSTM1, KRTCAP2, MT-CO1, ATP5MGL, ACACB, WDSUB1, PRKAB2, MMADHC, MORN3, URI1, ASB10, SLC23A1,
AIFM3, CEBPB, ALMS1, CLYBL, PLA2G1B, ITPRIP, CCL28, NHERF2, PLCH2, APPL2, ONECUT2, DAW1, BCLAF1, EXOC2, APOB, SCLY, KCNH4, DNAH12, FZD7, PPP1R12B, CEP44, LCP1, LCP2, SH2D3C, YIPF1,
RASSF8, LPCAT1, DIO1, SAAL1, WDR74, CCN6, MED22, UAP1, CYTH4, NFS1, CERS4, MCFD2, PREPL, DPH6, ENO4, ABHD12, SEC61B, IL2RB, CLGN, CUL1, TNNT3, UBXN2B, MFAP1, ENPP1, TOMM7,
MEPCE, ALDH1A3, DPH1, HERC3, CBARP, COXFA4L2, UPP1, MRPL22, CX3CL1, ALG8, MC1R, ASIC3, CCDC92B, TNFSF10, CXADR, TXNIP, GPBP1L1, SLC35A4, VWCE, NCF4, CPA2, OGDHL, CD24, GALNT7, ROMO1,
ZMYND11, NPLOC4, CHPF, TBC1D9, DCTD, ABTB2, MPZ, RBL1, APBB1IP, TRPM3, TNPO3, HOXB4, MIEF2, ARHGAP22, PLCL1, AP3M1, MPV17, KHDRBS2, CDS1, COPB1, QRSL1, TBCEL, DHDH, S1PR3, RPF1,
HOXB1, WSCD2, TTC32, KLF7, INPP5E, MANSC4, CDC37, NEK2, HTR1A, OPLAH, OPTC, NEK8, AP4B1, VIPAS39, ZBTB11, KHDRBS1, USP50, ZRSR2, BICD2, TMEM41B, RAX, AMIGO1, IFT122, NCKAP5, SORBS3,
AK8, TMCC2, RIPPLY1, GNAT1, SPAM1, BRD3OS, RNF222, ZZEF1, SOAT1, STARD3NL, SLC26A1, VIT, PIGO, AHCYL2, PLEKHG1, ARV1, PLBD1, CASTOR2, VMA22, TPH1, DENND2C, HDX, ZFHX3, CRYBG2, EAPP,
FBL, HACD4, ARL13A, ZFPM2, PPP1R3E, GAPVD1, FRRS1L, TACC3, EVX2, SLC25A32, HERC4, COL6A2, RAB3GAP2, REPS2, SMC5, ABHD15, GRTP1, STARD8, LSM3, TRAF6, ENTPD8, HSP90AB3P, MAP1LC3B2, AHSG, CCDC34,
DERPC, IGDCC3, TRAPPC11, ARHGAP20, PRPF8, EIF3F, CTXN2, TRAM1, EBI3, SWAP70, XRCC5, SEL1L3, FAM162A, SRGAP1, FAM184B, ANKRD27, KAT7, DNAJB13, PIGQ, SPRY2, STAT2, HMCN2, PHF6, SNAI2, UCP3,
SLC6A1, ALDOB, PDS5B, PALLD, CD6, SRP72, TAF6L, F3, LRRC57, CIRSR, PITPNB, FAM161B, LYPLAL1, PHRF1, PARD6A, TXNDC15, FAF2, GAS7, IMPG1, AMMECR1L, TWSG1, LYRM4, SLC9B2, ARPC5, TMEM106B,
CHID1, GOLGA2, TPRKB, RBL2, PDCD6, UNC119B, UTP4, RBPMS2, MYBPC1, TULP1, OCLN, GRIFIN, RNF123, MTRF1L, FGF6, EEF2, LMX1B, KYAT1, ARSJ, S100A16, NPM2, ZDHHC7, POLR1C, BCO1, SPG11,
ADRB3, NPTX2, RNASEH2B, GPR142, ERI2, PLEKHA2, ARMH3, ELOVL2, SEZ6L, TACR3, SSBP2, RASAL1, POU2AF3, RNF216, PGPEP1L, GPBP1, CAPRIN1, TMEM121, MPHOSPH10, NDUFB1, INSYN1, RSKR, CRIP2, CYREN, MKRN4P,
SEPTIN8, IPMK, ELAVL1, PERCC1, SCNN1A, FGD4, PSMC1, ADD2, RAD51D, TACC1, LEO1, KLHL41, RASAL2, TMTC2, AFTPH, RPAIN, PIH1D1, PTS, HADHB, RAD54L, NRBF2, NHS, CXXC5, MYOCD, ZDHHC16,
HECTD2, RAB33A, CDK9, CRIPT, SLC13A1, MED30, YIPF3, RASGRF2, TET1, CPNE9, MTG2, BAG1, CCDC63, UBE2G1, PLCD3, IMPA2, TALDO1, FTCD, NCALD, NCOA4, GDF6, WDR26, MYCBP2, TNFSF13B, DNAH17,
PEX10, ATXN1, ODF1, FANCG, GTF2E2, ARL13B, HOXB2, ITPR3, ACHE, PAOX, STAP2, TXNL4A, STEAP3, COLGALT1, RBMX2, SMAGP, DHRS9, NLGN4Y, ADAP1, HSP90AB1, CHD5, OVCA2, COL27A1, FANCF, GCH1,
CLUH, MTMR10, SLC25A1, MEX3A, POLR2H, SLC4A1, RPL24, TMEM200B, SENP1, OSBPL6, BAG3, MRRF, MTG1, SERHL, TSHR, TMEM69, TMEM131, SLC35E3, HSPH1, IKZF5, ARHGAP36, TMEM40, UCHL3, MYO15A, KCNF1,
PDE4DIP, EXT2, QTRT2, PEAR1, RTN4IP1, PUSL1, ERGIC1, P4HTM, HSBP1, TRNAU1AP, TXNDC9, MTNR1B, YIPF4, GABRA1, AGMAT, MANBAL, ALOX5AP, ASXL3, ZFAND1, PITPNA, NT5DC2, OTOP3, XCR1, CNGA3, TCAF2,
FRAS1, GINS2, GLMP, DYNC2I2, NEIL1, ZNF644, ROBO3, KPNA1, MED12, CFAP43, CCDC171, LRIG3, CCM2, PTPN9, ITPK1, ANXA10, CALCA, REV1, XPC, USP1, MARCHF6, NEFH, PLXDC2, GRAMD1C, GOLT1A,
CCDC172, PEX3, CRIP1, IL21R, LGALS3, UROS, POU1F1, AMZ1, ENTREP3, STT3A, DNAJC17, TBX1, MLX, SEC61A1, IL17RC, GPR141, IFT38, MSL1, OCSTAMP, TAFA3, PEX5, SSX2IP, RAG2, MRPS22, MPP1,
MAPKAPK5, PIF1, FOXK2, NECAP1, KRT222, CSF3R, CREB3L4, PPP1R3G
